GO term: phosphatidylinositol trisphosphate phosphatase activity
Species: Bos taurus
Database: Gene Ontology annotations
Description: Catalysis of the reaction: phosphatidylinositol trisphosphate + H2O = phosphatidylinositol bisphosphate + phosphate.
Identifier: GO:0034594
Parent terms: is a phosphatidylinositol phosphate phosphatase activity
Child terms with annotated genes: phosphatidylinositol-3,4,5-trisphosphate 3-phosphatase activity (3); phosphatidylinositol-3,4,5-trisphosphate 5-phosphatase activity (9)
Aspect: molecular function
Evidence codes: IEA electronic annotation

Genes annotated directly (1):
- INPP5K (inositol polyphosphate-5-phosphatase K): enables, IEA

Further genes annotated to more specific terms (10):
- INPP5D (inositol polyphosphate-5-phosphatase D)
- INPP5E (inositol polyphosphate-5-phosphatase E)
- INPP5J (inositol polyphosphate-5-phosphatase J)
- INPPL1 (inositol polyphosphate phosphatase like 1)
- LOC516736 (phosphatidylinositol 3,4,5-trisphosphate 3-phosphatase TPTE2)
- OCRL (OCRL inositol polyphosphate-5-phosphatase)
- PTEN (phosphatase and tensin homolog)
- PTPRQ (protein tyrosine phosphatase receptor type Q)
- SYNJ1 (synaptojanin 1)
- SYNJ2 (synaptojanin 2)
